Organism: Danio rerio
Source: Gene Ontology annotations
Aspect: molecular function
Evidence codes: IBA biological aspect of ancestor; IDA direct assay; IEA electronic annotation; ISS sequence or structural similarity

Genes annotated directly (16):
- stm (starmaker): enables, IDA PMID:26445027
- guca1aa (guanylate cyclase activator 1Aa): enables, IDA PMID:21829700; IDA PMID:26061947; IEA; ISS PMID:15486694
- mctp2a (multiple C2 domains, transmembrane 2a): enables, IBA; IEA
- casq1a (calsequestrin 1a): enables, IDA PMID:26585961; IEA; IBA
- trpm2 (transient receptor potential cation channel, subfamily M, member 2): enables, IDA PMID:30250252
- pcdh19 (protocadherin 19): enables, IDA PMID:27787195; IEA
- micu1: enables, IEA; ISS; IBA
- guca1ab.1 (guanylate cyclase activator 1Ab.1): enables, IDA PMID:21829700; IDA PMID:26061947; IDA PMID:37129703; IEA; 1 more
- kcnma1a (potassium calcium-activated channel subfamily M alpha 1a): enables, IDA PMID:22139424
- s100z: enables, IDA PMID:21756915; IEA; IBA
- pvalb7 (parvalbumin 7): enables, IEA; ISS; IBA
- caprin1a (cell cycle associated protein 1a): enables, IDA PMID:25331957
- otol1a (otolin 1a): enables, IDA PMID:29076638
- casq1b (calsequestrin 1b): enables, IDA PMID:26585961; IEA; IBA
- trpm5 (transient receptor potential cation channel, subfamily M, member 5): enables, IDA PMID:34168372
- otofa (otoferlin a): enables, ISS; IBA

Genes annotated directly: enables, IEA (421):
ehd2a, bglap, ppef2b, thbs4a, celsr1b, plcb2, lpcat2, syt1a, zzef1, dlc, nell2b, prf1.7, pcdh2a27, edem2, ldlra, umodl1, reps1, plch2a, tbc1d8b, c2cd5, fstl1b, hmcn1, cdhr2, lrrc74a, LOC553296,
unc13a, kcnip1a, dst, plcd3b, pcdh7b, pcdh1g12, pcdh1g1, capn12, micu3a, ppp3r1a, fstl4, si:dkey-30c15.12, pcdh1g29, si:dkeyp-50d11.2, cdh13, pvalb6, pcdh2a26, pcdh1b, crtac1b, s100t, mcc, wdr95, itsn1, pcdh2a36, anxa1b,
thbs1b, vwa2, cant1b, mctp2b, adgre5b.1, sgca, notchl, egflam, plcd4a, celsr1a, si:dkey-258f14.3, thbs2b, lrp13b, pcdh1g5, lrp1bb, sgce, celsr3, dchs1a, dgkaa, nin, ryr3, cabp5a, ltbp4, vcana, dld,
pcdh18b, ncana, dlb, micu3b, pla2g12b, capn1a, pcdh15b, dgkb, s100a1, prozb, prkcsh, megf6a, pcdh1g27, cabp1a, cabp2b, megf6b, anxa1a, pcdh15a, slc25a25a, si:ch211-282j22.3, gpd2, lpcat1, fkbp10a, pcdh1g32, adgre13,
hspg2, edil3a, man1b1b, plcb4b, syt2b, lrp1ba, si:ch73-233f7.1, pcdh20, ryr2a, lrp13a, pcdh2a39, sparcl2, cdh12a, clstn1, sulf2b, cdh12b, ncs1b, pcdh1g31, prf1.3, duox, scube2, ninl, proza, mfge8b, pcdh8.1,
vldlr, thbs1a, man1a1, fbn1, anxa4, creld1a, si:busm1-71b9.3, nell3, thbd, capn8, nkd1, plcb1l, adgre14, cdh5, drc8, ppp2r3a, jag1b, pcdh2a4, adgrl3.1, fat2, cdh24a, nid1a, masp1, pcdh18a, reps2,
cacna1sa, adgrl4, comp, edem1, unc13bb, egfl7, epx, selp, slc25a13, fbln2, si:ch211-274f20.2, rcn2, si:dkey-234i14.3, si:ch73-105b23.6, epdl1, pcdh1g30, ltbp1, ppp2r3b, pcdh8.2, itsn2b, egfl6, oit3, anxa11a, plcb3, lcp1,
cabp4, lrp2a, capn2l, prf1.8, tnnc2.1, cdh22, cdh11, cdh24b, eys, nkd2b, sptan1, actn1, pcdh1g2, prf1.1, slit2, cdh31, capsla, plcd4b, cdhr1a, cdhr5-rs, svep1, creld2, masp2, myl2b, fat4,
cracr2ab, capn1b, zmp:0000000625, pcdh1g28, letm1, f7i, pls1, f10, cd93, fat3b, necab3, eef2k, eps15l1a, rab11fip4a, slc25a23a, ldlrb, plch1, agrn, nox5, plcd1b, caln1, pamr1b, epdl2, pcdh1g3, si:ch211-252f13.5,
vwde, pcdh12, ltbp3, fstl1a, necab2, actn2a, egf, lrp1aa, dgkg, si:dkey-163f14.6, si:ch211-213b8.4, ankef1b, cd248b, zgc:153867, procb, heg1, si:ch211-231m23.4, ccbe1, lrp8, eps15l1b, cntnap1, cabp7b, jag2a, cep43, cdh1,
f7l, plcb4a, cacna1fb, creld1b, prf1.9, capns1a, nkd2a, fkbp7, jag1a, cdh26.2, habp2, megf8, capn3b, caln2, nid2b, pcdh11, bglapl, efemp1, fbn2, actn4, macf1a, padi2, matn1, spock3, plch2b,
ryr2b, cdh10b, notch1b, pcdh20l, pcdh2a7, cgref1, cdh26.1, f2, unc13c, capn3a, nid2a, acana, kcnip4a, dlk2, man1b1a, pef1, pla2g4f.2, macf1b, bmp1b, fbln7, pcdh2a33, slit3, pcdh7a, lrp2b, fbln1,
cdhr5b, prf1.5, rasef2, wu:fb58h05, dchs2, fat1a, stab2, thbs3b, pcdh1g18, rasgrp4, si:ch211-202f3.3, myl1, notch1a, myl6, cdh8, man1a2, eps15, cabp7a, hmcn2, scube1, tll1, edil3b, cracr2aa, si:ch73-281k2.5, efcab10,
matn4, prrg2, lrp4, pcdh2a10, smoc1, pcdh2a1, npnta, ehd3, dnmt3ba, si:ch73-173h19.3, epd, scube3, cblb, ncanb, cubn, efhb, cabp2a, cblc, plcb1, tbc1d9b, slc25a25b, cdh7a, pcdh2a29, actn2b, cdh28,
fat1b, pcdh2a34, sulf2a, ppef1, dnah7, swap70b, gnptab, susd1, cdhr5a, pcdh2a9, pcdh1a, cmlc1, unc13ba, adgrf6, edem3, thbs2a, anxa11b, plcd3a, rhot2, adgre5a, sned1, nucb2a, ehd4, spock1, cdh27,
clstn2b, clstn3, ppef2a, adgrf8, pcdh2a8, rab11fip3, rasgrp2, f9bl, zgc:66455, ccdc47, notch2, anxa3a, si:ch211-246m6.5, si:cabz01076231.1, efcc1, rasef, cdh15, clstn2a, efcab6, thbs4b, pla2g4f.1, slc25a23b, smoc2, usp32, pcdh1g26,
cdh30, dchs1b, cd248a, capslb, dgkab, cdh19, si:ch211-197n1.2, pls3, itsn2a, tbc1d9, lpcat4, adgre5b.3, cdh16, lrp1ab, fbn3, p4htmb, spock2, si:ch211-221n20.8, fat3a, pcdh2a22, dla

Genes annotated directly: enables, IEA; IBA (50):
aif1l, calb1, calml4b, calr, calr3b, calua, calub, cetn2, cetn4, cib2, clxn, dsc2l, dsg2.1, dsg2.2, dsg2l, efcab11, efhd1, guca1ab.2, hpcal4, kcnip1b, kcnip2, kcnip3a, kcnip4b, micu2, mylpfa,
mylpfb, ncalda, ncaldb, nucb1, pkd2, pkd2l1, pla2g1b, pla2g4aa, pla2g4ab, pvalb2, rcn1, rcvrn3, s100a11, s100s, s100u, s100w, scgn, sdf4, si:ch211-105c13.3, si:ch211-186j3.6, si:ch211-245j22.3, si:ch73-74h11.1, si:dkey-22o22.2, sri, vsnl1b

Genes annotated directly: enables, ISS (7):
loxl2b, asah2, melk, colec11, ttyh3b, loxl2a, cemip2

Genes annotated directly: enables, IEA; ISS (5):
slc25a24, rhot1a, rgn, nell2a, cdh2

Genes annotated directly: enables, IBA (16):
esyt1a esyt1b esyt2a esyt2b esyt3 ihhb itpr2 mctp1a pcp4b phf24 pla2g4c shha shhb si:ch73-55i23.1 stim1a tpt1

GO term: calcium ion binding
Binding to a calcium ion (Ca2+).
Identifier: GO:0005509
Parent terms: is a metal ion binding
